Organism: Homo sapiens
Source: Harmonizome dataset GeneRIF Biological Term Annotations
Set type: biological term
Association: gene-biological term associations from literature-supported statements describing functions of genes
Measurement: association by literature curation

Genes (36):
ACKR3, ADM, ANKK1, ARHGAP35, ATM, ATR, CDH1, CDKN2B-AS1, CXCL8, DLEU1, DLEU2, E2F1, ECT2, EDN1, EGFR, FGF23, FGFR1, GJB2, GJB6, IL17A, IL6, KLF9, KLK10, KLK11, MAP3K8,
MIR133B, MIR15A, MIR16-1, MIR206, NOTCH1, PDLIM1, PTGES, RPA1, TGFB1, TP53, TP63

Set: coregulation
